Gene list: hsa-miR-4751
Species: Homo sapiens
Database: Harmonizome dataset TargetScan Predicted Nonconserved microRNA Targets
Link: http://www.targetscan.org/cgi-bin/targetscan/vert_70/targetscan.cgi?mirg=hsa-miR-4751
Set type: microRNA
Association: target gene-microRNA associations predicted using nonconserved miRNA seed sequences
Measurement: association by computational motif search

Genes (351):
TMEM221 ALG10B MID1IP1 GLUD2 PCDH11X CNDP1 ANKRD49 IL18BP RAD50 ODF4 MUS81 SEPHS1 BCAS2 TMEM165 NAA11 SLAMF8 RNF146 ZNF208 ZNF93 CDH22 BEST1 NUDT10 ZNF138 CLN5 IRF1
ARHGEF40 POLR3F RAB24 NRL H2BC12 WFDC12 CDCA8 STK16 KIAA1549 MMD2 ZNF732 ADRA2B RHEX CCNK IFNAR1 LRIT3 TMCO1 LOC100130451 LIX1 NXPH3 GLYCTK SELENON PLCB3 DDX23 WAS
RPS6KA6 RBM41 KLKB1 PI4K2A FAM89A MRPS35 TFAP2E H2BC18 ZNF676 DHX38 CEP164 FAM156A FCRL6 B4GALNT1 NDUFS2 FFAR3 CD300LF SDCCAG8 PIGR TXN2 THEM5 ORC2 MOB3A FAM156B ANTXR1
ASPRV1 EGR1 YDJC ATP8B2 SLC2A11 RNF215 AKT3 GFUS TAFA4 EFHD1 EIF5 GPC1 MARK4 PIK3R2 SNAI3 MMD PRRX1 WDR55 IGFALS PPARD ATF7 PRDM11 E2F2 MXRA7 TTC13
GAB4 BACE2 KLRG2 ZNF91 ATP6V1B2 PACSIN1 ADAMTS2 PGAP2 STK32C GTF2H3 HRH4 RECQL5 TKT CEP44 ISCA1 TMEM181 NUP188 NDRG2 MUC4 ZNF134 RBBP5 TIMP2 SLA2 CYTH2 FUT6
CTPS1 KCNT1 RUNX2 DMBX1 CRTC3 PPP3R2 CD1C ZDHHC15 WDR33 LRSAM1 NOTCH2NLA CD47 IL2RB GMPR2 FMNL1 KANK1 SLC7A11 LRRC20 BCAN TMEM105 LAT SMARCC1 SASH3 KCND1 CTDSP2
LOXL2 SYT15 MGRN1 DLX1 SEMA6D HHLA1 PRR19 C17orf107 AMBRA1 TMEM185B GPR156 BFAR BEND4 THBD ZNF304 HEXIM1 NCAM1 CASZ1 HMGXB3 PAQR8 ZNF107 CRELD1 FZD4 PARP9 LZTS3
BAG1 SOX7 C2CD3 PGS1 TEAD3 DMRTA2 FXN CYP4F22 RBM25 LIAT1 DHCR24 CSPG4 STAT3 CAMKV PRDM10 TBC1D26 NALF1 ENDOU MTRF1L SELPLG NFE2L1 SRGAP1 NCKAP5 ZDHHC18 NEIL3
ATXN7L1 PLD6 CFHR3 HNF4G ZNF526 ADAP1 RNF157 DACH2 ZC3H7B TMEM185A MYCBP NCBP1 TRAM2 SNN FAXC MAGIX C9orf85 NMUR1 PIK3CD TADA2B PHYHIPL CABP7 C4orf17 RHBDF2 KIAA0513
GPR161 B4GALT5 MIDN SHC4 GDAP2 TCP1 POU2F2 CHRNB2 TCEAL6 ADRA2A PDK3 PEAK1 MTMR4 BLTP3A ZNF746 MXD3 TMEM41A GLYAT APPL2 SMPD4 AZI2 ERCC4 ANKRD33B SCARA3 NPTN
TPM1 ZNF276 SLC19A1 G6PC1 TOX3 PML ABLIM2 UMPS BTBD9 KRABD5 MASP1 NIPA1 NRG4 RABIF VNN1 BTG2 ASCL4 SNRNP25 TBC1D25 B3GNT3 DUS4L NCAPG FIBCD1 NDUFB8 DHX33
SMCO1 FOXI1 ATG13 SPATA13 SFXN5 BHLHE22 EMD ZNF398 CYRIA DEFB132 ATP8A1 ZNF704 ITGAL POFUT2 G6PC3 TET3 RAB20 BDH2 MATN1 REPS2 DCUN1D3 SH3BP5L EMX2 CLEC4E CLXN
TRAPPC10 RHBDD2 BMERB1 PNKD ATP6V0A1 SLC2A5 SF1 SPRYD4 NCOA5 RPL41 EPHA8 TRIM9 YIF1B CNTNAP3B NIBAN2 NT5DC3 CNTNAP3 CMKLR2 PEX5 SMARCD1 REXO4 CYB561D1 SDK1 ASF1B GYS1
TLR5 EGFR CLU SLC17A7 HOXB13 ALOXE3 SRC SCG3 NAT9 DUSP8 AREG PALD1 NRSN2 CCDC121 MTMR9 FAM117A IGDCC4 VBP1 PLP1 TNS3 SNX21 RGL2 COL18A1 AKIP1 C17orf58
VANGL1
